Organism: Candida dubliniensis CD36
Source: Gene Ontology annotations
Aspect: biological process
Evidence codes: IEA electronic annotation

Genes annotated directly (1):
- ITR1 (myo-inositol transporter): acts upstream of or within, IEA

GO term: myo-inositol import across plasma membrane
The directed movement of myo-inositol from outside of a cell, across the plasma membrane and into the cytosol.
Identifier: GO:1904679
Synonyms: myo-inositol import into cell
Parent terms: is a polyol transmembrane transport; is a myo-inositol transport; is a import across plasma membrane
